Factor: Oga (O-GlcNAcase)
Species: Drosophila melanogaster
Database: ChIP-Atlas target genes
Method: ChIP-seq peaks within 1 kb of the transcription start site, averaged over public experiments; at most 1,000 genes are listed

Genes ranked by mean peak score (225):
ORY, CG43711, Ste12DOR, SK, Hsp70Ba, Ubi-p63E, Maf1, TM4SF, Muc30E, His2B:CG33910, His2B:CG33902, His2A:CG33808, His4:CG33909, His4:CG33905, His4:CG33903, His4:CG33901, His4:CG33889, His4:CG33887, His4:CG33885, His4:CG33883, His4:CG31611, His3:CG33866, His3:CG33863, His3:CG33860, His3:CG33857,
His3:CG33854, His3:CG33851, His3:CG33848, His3:CG33845, His3:CG33842, His3:CG33839, His3:CG33836, His3:CG33833, His3:CG33830, His3:CG33827, His3:CG33824, His3:CG33821, His3:CG33818, His3:CG33815, His3:CG33812, His3:CG33809, His3:CG33806, His3:CG33803, His3:CG31613, SteXh:CG42398, Pp1-Y1, CG7900, His2A:CG33865, His2A:CG33862, His2A:CG33850,
His2A:CG33847, His2A:CG33844, His2A:CG33841, His2A:CG33838, His2A:CG33835, His2A:CG33832, raw, His2B:CG33904, His2B:CG33898, His2B:CG33896, His2B:CG33894, His2B:CG33892, His2B:CG33890, His2B:CG17949, His2A:CG33829, His2A:CG33826, His2A:CG33823, His2A:CG33820, His2A:CG33817, His2A:CG33814, His2A:CG31618, His2B:CG33908, His2B:CG33906, His2B:CG33900, His2B:CG33888,
His2B:CG33886, His2B:CG33884, His2B:CG33882, His2B:CG33880, His2B:CG33878, His2B:CG33870, CG7465, CG15399, Ste:CG33247, Ste:CG33243, Ste:CG33239, Ste:CG33238, Ste:CG33237, InR, CG42788, kay, ap, Cyp309a1, CG17698, lola, Mrp4, robo2, mam, Snoo, CG7231,
His2B:CG33868, firl, CG14692, pnt, CG18545, tsh, CG11629, Ste:CG33236, His2B:CG33876, His2B:CG33874, His2B:CG33872, spir, udd, Cul4, His1:CG33813, His1:CG31617, cbt, pHCl-1, His4:CG33869, Gpdh1, Ste:CG33245, Ste:CG33244, Psc, chic, ps,
Pdk1, CG42329, FER, Sin3A, bun, CG31406, Ste:CG33242, Ste:CG33241, pnr, bru2, Men, EMC2B, RhoL, His1:CG33864, His1:CG33849, His1:CG33846, His1:CG33843, His1:CG33840, His1:CG33837, His1:CG33801, Mettl3, KrT95D, Prx6c, RhoGAP18B, Jon99Cii,
CG12896, SPoCk, shn, Ccp84Aa, Vha68-2, CG32816, tai, shot, Tet, emc, bnl, CG12290, chinmo, Ets21C, CG8468, Atpalpha, fig, Ugt303B3, Nep4, Elp6, mub, kuz, dl, Ntan1, Dic1,
B4, PAN3, Lrch, Fmr1, CLIP-190, CG32486, Ste:CG33246, Akt, Reg-5, His1:CG33831, His1:CG33828, His1:CG33825, His1:CG33822, His1:CG33819, His1:CG33816, His1:CG33810, CG5853, olf413, mRpS6, Cip4, mld, Pde8, CG3164, wnd, sesB,
Su(z)2, Jheh2, CG9932, His4:CG33881, His4:CG33879, His4:CG33877, His4:CG33875, His4:CG33873, His4:CG33871, His2A:CG33859, His2A:CG33856, His2A:CG33853, CG6006, Syp, EcR, crp, CG9896, CG31729, osa, Ste:CG33240, IP3K1, Lrr47, Fatp1, CG6231, hppy
